SLC25A11 (Homo sapiens): relations recorded in curated interaction databases

SLC25A11 interacts with AAR2 (BioGRID) [PMID 28515276]; AATK (IntAct/BioGRID) [PMID 25852190, 35384245]; ABI1 (IntAct/BioGRID) [PMID 31980649]; ACE2 (BioGRID) [PMID 34709727, 36057605]; ACTB (IntAct/BioGRID) [PMID 28514442, 33961781]; ACTBL2 (IntAct/BioGRID) [PMID 26186194, 28514442, 33961781]; ADRB2 (BioGRID) [PMID 23798571]; AGR2 (BioGRID) [PMID 30575818]; AHCYL1 (IntAct) [PMID 32814053]; AIFM1 (BioGRID) [PMID 27218139]; AKAP1 (BioGRID) [PMID 34079125]; ANKRD55 (BioGRID) [PMID 31620119]; ARNT (BioGRID) [PMID 27684187]; ATAD3A (IntAct) [PMID 22453275]; ATXN3 (BioGRID) [PMID 30455355]; AURKB (BioGRID) [PMID 31586073]; BABAM1 (IntAct/BioGRID) [PMID 19615732]; BAD (IntAct/BioGRID) [PMID 31980649]; BCAR1 (IntAct) [PMID 28007913]; BIRC3 (BioGRID) [PMID 30948266]; BMI1 (BioGRID) [PMID 24457600]; BRAF (IntAct/BioGRID) [PMID 31980649]; BRD4 (BioGRID) [PMID 30554943]; BRD7 (BioGRID) [PMID 30940648]; BRD9 (BioGRID) [PMID 31753913].
SLC25A11 interacts with BSG (BioGRID) [PMID 34709727]; C5AR2 (IntAct/BioGRID) [PMID 28298427]; C9orf78 (BioGRID) [PMID 35241646]; CALR (IntAct) [PMID 32814053]; CAMKK2 (BioGRID) [PMID 20562859]; CCNF (BioGRID) [PMID 33729478, 36114006]; CDC42 (BioGRID) [PMID 31871319]; CDH1 (IntAct) [PMID 32814053]; CDK5R1 (IntAct) [PMID 32814053]; CDK7 (BioGRID) [PMID 36042349]; CDKN1A (IntAct/HPRD) [PMID 16169070]; CEBPA (BioGRID) [PMID 17082780]; CFTR (IntAct/BioGRID) [PMID 26618866, 29924966, 36012204]; CIC (BioGRID) [PMID 29844126]; CIT (BioGRID) [PMID 31586073]; CLEC4D (BioGRID) [PMID 34709727]; CLEC4E (BioGRID) [PMID 34709727]; CLN3 (IntAct/BioGRID) [PMID 20562859, 23464991]; CLN5 (BioGRID) [PMID 23464991]; CLUAP1 (BioGRID) [PMID 29615496]; COA3 (IntAct) [PMID 23260140]; COIL (BioGRID) [PMID 34079125]; COPA (IntAct/BioGRID/HPRD) [PMID 16169070]; COQ9 (BioGRID) [PMID 27499296]; COX15 (IntAct/BioGRID) [PMID 23260140, 29128334].
SLC25A11 interacts with CTNNB1 (BioGRID) [PMID 27684187]; CTSB (BioGRID) [PMID 34709727]; CTSL (BioGRID) [PMID 34709727]; CTSS (BioGRID) [PMID 34709727]; CUL3 (BioGRID) [PMID 35563538]; DDRGK1 (BioGRID) [PMID 32807901]; DLST (IntAct) [PMID 32814053]; DOT1L (BioGRID) [PMID 35850772]; DPP4 (BioGRID) [PMID 34709727]; ECT2 (BioGRID) [PMID 22990118]; EGLN3 (BioGRID) [PMID 26972000]; ELF4 (IntAct/BioGRID) [PMID 35140242]; ELK1 (IntAct/BioGRID) [PMID 31980649]; EMC1 (BioGRID) [PMID 27342126]; ESR1 (IntAct/BioGRID) [PMID 31527615, 33731348]; ESR2 (BioGRID) [PMID 29509190]; FAF1 (BioGRID) [PMID 28443643]; FBXO42 (BioGRID) [PMID 36129980]; FBXO46 (BioGRID) [PMID 23658844]; FBXO6 (BioGRID) [PMID 22268729]; FBXO7 (BioGRID) [PMID 27503909]; FBXW4 (BioGRID) [PMID 23658844]; FBXW7 (BioGRID) [PMID 33658012]; FLOT1 (BioGRID) [PMID 22939629]; FSCN1 (BioGRID) [PMID 31298480].
SLC25A11 interacts with FURIN (BioGRID) [PMID 34709727]; FYN (BioGRID) [PMID 26186194]; G3BP1 (IntAct) [PMID 34901782]; G3BP2 (IntAct) [PMID 34901782]; GATA4 (BioGRID) [PMID 35182466]; GRAMD4 (BioGRID) [PMID 34841685]; GRHL1 (IntAct) [PMID 35013237]; GRWD1 (BioGRID) [PMID 29991511]; GSK3A (BioGRID) [PMID 27684187]; HDAC5 (BioGRID) [PMID 21081666]; HDAC6 (BioGRID) [PMID 35676659]; HEXIM1 (BioGRID) [PMID 29845934]; HIF1AN (BioGRID) [PMID 26972000]; HOOK1 (BioGRID) [PMID 28718761]; HSF1 (BioGRID) [PMID 36339263]; HSPA1A (BioGRID) [PMID 32687490]; HSPA1B (BioGRID) [PMID 32687490]; HSPA5 (BioGRID) [PMID 36042349]; HSPA7 (BioGRID) [PMID 32687490]; HSPA8 (BioGRID) [PMID 32687490]; HTT (IntAct) [PMID 32814053]; IFITM1 (BioGRID) [PMID 34709727]; IFT20 (BioGRID) [PMID 29615496]; IGF2BP3 (BioGRID) [PMID 35031058]; INSIG2 (BioGRID) [PMID 32322062].
SLC25A11 interacts with ITFG1 (BioGRID) [PMID 25437307]; JUN (IntAct) [PMID 25609649]; KDF1 (BioGRID) [PMID 32239614]; KIAA1549 (BioGRID) [PMID 31980649]; KRBOX4 (IntAct/BioGRID) [PMID 26496610]; KRT18 (BioGRID) [PMID 34079125]; LAMTOR1 (BioGRID) [PMID 34079125]; LGALS9 (BioGRID) [PMID 31995728]; LMAN1 (BioGRID) [PMID 34079125]; LMTK2 (IntAct/BioGRID) [PMID 35384245]; LRRK2 (IntAct) [PMID 24725412, 31046837]; MAD2L2 (BioGRID) [PMID 30154076]; MAFB (BioGRID) [PMID 31822558]; MAGEB10 (BioGRID) [PMID 33961781]; MAP1B (BioGRID) [PMID 35777956]; MAP2K2 (IntAct/BioGRID) [PMID 31980649]; MAP2K5 (IntAct/BioGRID) [PMID 31980649]; MAPK6 (IntAct/BioGRID) [PMID 26972000]; MAPT (IntAct) [PMID 35063084]; MAX (BIND) [PMID 12808131]; MCM2 (BioGRID) [PMID 25963833]; MDC1 (BioGRID) [PMID 22990118]; MECOM (BioGRID) [PMID 30462309]; MEN1 (BioGRID) [PMID 35850772]; MGST3 (BioGRID) [PMID 31536960].
SLC25A11 interacts with MMS19 (BioGRID) [PMID 22678362]; MRPL14 (IntAct) [PMID 23260140]; MRPL58 (IntAct/BioGRID) [PMID 20186120]; MS4A4A (IntAct/BioGRID) [PMID 30833792]; MYC (BIND/IntAct/BioGRID) [PMID 12808131, 17314511, 29467282]; MYCN (BioGRID) [PMID 35013218]; NDUFA4 (BioGRID) [PMID 27499296]; NEFM (BioGRID) [PMID 34079125]; NEK4 (IntAct/BioGRID) [PMID 25798074]; NEK7 (IntAct) [PMID 32814053]; NF2 (BioGRID) [PMID 26549023]; NFX1 (BioGRID) [PMID 31059266]; NHLRC2 (BioGRID) [PMID 31594818]; NINL (BioGRID) [PMID 26485645]; NMRAL1 (BioGRID) [PMID 31796584]; NR2C2 (BioGRID) [PMID 30463901]; NTRK1 (BioGRID) [PMID 25921289]; NUP155 (BioGRID) [PMID 34079125]; OTUB1 (IntAct/BioGRID) [PMID 26752685]; PAK1 (IntAct/BioGRID) [PMID 31980649]; PDHA1 (BioGRID) [PMID 34079125]; PEX3 (BioGRID) [PMID 34079125]; PHB1 (BioGRID) [PMID 27025967]; PLEKHA4 (BioGRID) [PMID 31091453]; POLR2C (BioGRID) [PMID 34079125].
SLC25A11 interacts with POMK (IntAct/BioGRID) [PMID 32707033]; POTEI (IntAct/BioGRID) [PMID 26186194, 28514442, 33961781]; PPP1R1A (IntAct/BioGRID) [PMID 26186194, 28514442, 33961781]; PPP6R1 (BioGRID) [PMID 33961781]; PRC1 (BioGRID) [PMID 31586073]; PRDM16 (BioGRID) [PMID 30462309]; PRG2 (IntAct/BioGRID) [PMID 26186194, 28514442]; PRKAR1A (IntAct/BioGRID) [PMID 31980649]; PRKCA (BioGRID) [PMID 26186194]; PRKN (BioGRID) [PMID 32929329, 35256949]; PRPF8 (BioGRID) [PMID 28515276]; PTPRR (IntAct/BioGRID) [PMID 31980649]; PXN (IntAct/BioGRID) [PMID 31980649, 34079125]; RAB5A (IntAct/BioGRID) [PMID 31980649]; RAC1 (IntAct/BioGRID) [PMID 31871319, 31980649]; RAC2 (BioGRID) [PMID 31871319]; RAF1 (IntAct/BioGRID) [PMID 31980649, 36244648]; RAPGEF2 (BioGRID) [PMID 25332235]; RC3H1 (BioGRID) [PMID 26170170]; RC3H2 (BioGRID) [PMID 30209976]; RECQL4 (BioGRID) [PMID 29229926]; RHOA (BioGRID) [PMID 31871319]; RHOG (BioGRID) [PMID 31871319]; RHOJ (BioGRID) [PMID 31871319]; RND2 (BioGRID) [PMID 31871319].
SLC25A11 interacts with RNF113A (BioGRID) [PMID 35819319]; RNF2 (BioGRID) [PMID 24457600]; RRP1B (IntAct) [PMID 20926688]; RUFY1 (BioGRID) [PMID 36282215]; RYBP (IntAct) [PMID 34316702]; SFXN1 (IntAct) [PMID 23260140]; SFXN4 (IntAct) [PMID 23260140]; SH3KBP1 (IntAct/BioGRID) [PMID 31980649]; SHARPIN (BioGRID) [PMID 28775156]; SHC1 (IntAct/BioGRID) [PMID 31980649]; SLC16A11 (IntAct) [PMID 28666119]; SLC22A1 (BioGRID) [PMID 31318583]; SLC25A1 (BioGRID) [PMID 27684187]; SLC25A19 (IntAct) [PMID 23260140]; SLC25A24 (IntAct) [PMID 23260140]; SLC25A3 (IntAct) [PMID 23260140]; SMAP2 (IntAct/BioGRID) [PMID 26186194, 28514442, 33961781]; SNAI1 (BioGRID) [PMID 29331416]; SOCS2 (BioGRID) [PMID 28883622]; SOCS6 (BioGRID) [PMID 28883622]; SOX2 (BioGRID) [PMID 34732716]; SP7 (IntAct/BioGRID) [PMID 35140242]; SPRTN (BioGRID) [PMID 33567341]; SQSTM1 (BioGRID) [PMID 30581152]; STAU1 (BioGRID) [PMID 23125841, 36232890].
SLC25A11 interacts with SUZ12 (BioGRID) [PMID 24457600]; TAF1 (BIND) [PMID 12808131]; TEPSIN (IntAct/BioGRID) [PMID 26496610]; TIMM50 (IntAct) [PMID 23260140]; TIPARP (BioGRID) [PMID 35439318]; TMEM65 (IntAct) [PMID 23260140]; TMPO (BioGRID) [PMID 28902428]; TMPRSS11B (BioGRID) [PMID 34709727]; TMPRSS2 (BioGRID) [PMID 34709727]; TNFRSF1B (IntAct) [PMID 14743216]; TOP3B (BioGRID) [PMID 34709727]; TRIM14 (BioGRID) [PMID 29053956]; TRIM28 (BioGRID) [PMID 29955894]; TRIM67 (BioGRID) [PMID 36215168]; TUBA1A (IntAct/BioGRID) [PMID 29568061]; UBL4A (BioGRID) [PMID 23246001]; UBQLN2 (BioGRID) [PMID 30442662]; UBR5 (BioGRID) [PMID 33777788]; UFL1 (BioGRID) [PMID 32807901]; UGT2B7 (IntAct) [PMID 24366439]; UPF3B (BioGRID) [PMID 26186194]; USP14 (BioGRID) [PMID 30425250]; VAV1 (IntAct/BioGRID) [PMID 31980649]; VDAC1 (BioGRID) [PMID 26344197]; VDAC2 (BioGRID) [PMID 26344197, 31536960].
SLC25A11 interacts with VDAC3 (BioGRID) [PMID 26344197]; VIRMA (BioGRID) [PMID 29507755]; VPS35 (IntAct) [PMID 24980502]; WDR45 (IntAct/BioGRID) [PMID 26186194, 28514442, 33961781]; WDR5 (BioGRID) [PMID 33022573]; WEE2-AS1 (BioGRID) [PMID 36168628]; WWOX (BioGRID) [PMID 30619736]; YAP1 (BioGRID) [PMID 30472188]; YES1 (IntAct/BioGRID) [PMID 26186194, 28514442]; YTHDF1 (IntAct/BioGRID) [PMID 26186194, 28514442, 33961781]; ZC3H18 (BioGRID) [PMID 29298432]; ZNF703 (IntAct/BioGRID) [PMID 26186194, 28514442, 33961781]; ZNF746 (BioGRID) [PMID 25315684]; ZRANB1 (BioGRID) [PMID 35944360].